MP:0008868 abnormal granulosa cell morphology
Mus musculus, Enrichr library MGI Mammalian Phenotype 2017

Set type: genes associated with a phenotype

Genes (11):
- Casp3 (caspase 3)
- Clpp (caseinolytic mitochondrial matrix peptidase proteolytic subunit)
- Cyp19a1 (cytochrome P450, family 19, subfamily a, polypeptide 1)
- Fads2 (fatty acid desaturase 2)
- Fmr1 (fragile X messenger ribonucleoprotein 1)
- Fshr (follicle stimulating hormone receptor)
- Gja1 (gap junction protein, alpha 1)
- Hmmr (hyaluronan mediated motility receptor (RHAMM))
- Npc1 (NPC intracellular cholesterol transporter 1)
- Tbpl2 (TATA box binding protein like 2)
- Zp1 (zona pellucida glycoprotein 1)
